Early-Onset Progressive Encephalopathy with Brain Edema and/or Leukoencephalopathy 2
Homo sapiens, Rat Genome Database disease ontology annotations

An autosomal recessive severe neurometabolic disorder characterized by rapidly progressive neurologic deterioration that is usually associated with a febrile illness. (OMIM)

Identifier: DOID:9001541
Synonyms: NAD(P)HX DEHYDRATASE DEFICIENCY; NAXD-RELATED CONDITION; PEBEL2
Parent terms: is a Early-Onset Progressive Encephalopathy with Brain Edema and/or Leukoencephalopathy
Evidence codes: IAGP association of genotype and phenotype

Genes annotated directly (1):
- NAXD (NAD(P)HX dehydratase): IAGP from ClinVar; IAGP from OMIM; IAGP from ClinVar PMID:25741868; 1 more
